# REACTOME_TRANSPORT_AND_METABOLISM_OF_PAPS

Organism: Homo sapiens
Source: MSigDB 2026.2.Hs, Reactome pathways

Transport and metabolism of PAPS

Members (7):
- SLC26A11 (solute carrier family 26 member 11)
- PAPSS2 (3'-phosphoadenosine 5'-phosphosulfate synthase 2)
- PAPSS1 (3'-phosphoadenosine 5'-phosphosulfate synthase 1)
- SLC26A1 (solute carrier family 26 member 1)
- SLC26A2 (solute carrier family 26 member 2)
- SLC35B3 (solute carrier family 35 member B3)
- SLC35B2 (solute carrier family 35 member B2)

Exact source: R-HSA-174362
